detection of misfolded protein
Saccharomyces cerevisiae S288C, Gene Ontology annotations

The series of events in which a misfolded protein stimulus is received and converted into a molecular signal.

Identifier: GO:0002236
Parent terms: is a detection of chemical stimulus; is a response to misfolded protein
Aspect: biological process
Evidence codes: IMP mutant phenotype

Genes annotated directly (1):
- SIS1 (type II HSP40 co-chaperone SIS1): involved in, IMP (part of cellular response to heat) PMID:33293525
